Organism: Caenorhabditis elegans
Source: Alliance of Genome Resources disease annotations
Evidence codes: IEA electronic annotation

Associated genes (1):
- glt-4 (Amino acid transporter;Putative sodium-dependent excitatory amino acid transporter glt-4): implicated via orthology, IEA based on SLC1A1 (Hsa)

Disease: schizophrenia 18
A schizophrenia that has material basis in a mutation of the SLC1A1 gene on chromosome 9p24.2.
Identifier: DOID:0070093
Synonyms: schizophrenia susceptibility 18; SCZD18
Parent terms: is a monogenic disease; is a schizophrenia
